Abnormal brainstem morphology
Homo sapiens, Human Phenotype Ontology gene annotations

An anomaly of the brainstem.

Identifier: HP:0002363
Synonyms: Abnormal shape of brainstem; Abnormality of brainstem morphology; Abnormality of the brainstem
Parent terms: is a Abnormal brain morphology
Child terms with annotated genes: Brainstem dysplasia (4); Brain stem compression (14); Abnormal pons morphology (124); Aplasia/Hypoplasia of the brainstem (90); Atrophy/Degeneration affecting the brainstem (38); Abnormal medulla oblongata morphology (3); Abnormal brainstem white matter morphology (18); Abnormal brainstem MRI signal intensity (44); Kinked brainstem (6); Midline brainstem cleft (1); Enlarged tectum (1)

Genes with this phenotype in their diseases (52):
- ATXN1 (ataxin 1): Spinocerebellar ataxia type 1 (ORPHA:98755, occasional)
- SMC1A (structural maintenance of chromosomes 1A): Semilobar holoprosencephaly (ORPHA:220386, frequent)
- TUBB2B (tubulin beta 2B class IIb): Tubulinopathy-associated dysgyria (ORPHA:467166, very frequent); Polymicrogyria due to TUBB2B mutation (ORPHA:300573, occasional)
- CUX2 (cut like homeobox 2): Lennox-Gastaut syndrome (ORPHA:2382, frequent)
- COL3A1 (collagen type III alpha 1 chain): Familial cerebral saccular aneurysm (ORPHA:231160, frequent)
- GLI2 (GLI family zinc finger 2): Semilobar holoprosencephaly (ORPHA:220386, frequent); Midline interhemispheric variant of holoprosencephaly (ORPHA:93926, frequent); Lobar holoprosencephaly (ORPHA:93924, occasional); 1 more
- FGF8 (fibroblast growth factor 8): Semilobar holoprosencephaly (ORPHA:220386, frequent); Midline interhemispheric variant of holoprosencephaly (ORPHA:93926, frequent); Lobar holoprosencephaly (ORPHA:93924, occasional); 1 more
- SCN1A (sodium voltage-gated channel alpha subunit 1): Lennox-Gastaut syndrome (ORPHA:2382, frequent)
- CRIPTO (cripto, EGF-CFC family member): Semilobar holoprosencephaly (ORPHA:220386, frequent); Midline interhemispheric variant of holoprosencephaly (ORPHA:93926, frequent); Lobar holoprosencephaly (ORPHA:93924, occasional); 1 more
- LAMA1 (laminin subunit alpha 1): Ataxia-intellectual disability-oculomotor apraxia-cerebellar cysts syndrome (ORPHA:370022, frequent)
- TGFBR3 (transforming growth factor beta receptor 3): Familial cerebral saccular aneurysm (ORPHA:231160, frequent)
- TUBB3 (tubulin beta 3 class III): Tubulinopathy-associated dysgyria (ORPHA:467166, very frequent)
- PTCH1 (patched 1): Semilobar holoprosencephaly (ORPHA:220386, frequent); Midline interhemispheric variant of holoprosencephaly (ORPHA:93926, frequent); Lobar holoprosencephaly (ORPHA:93924, occasional); 1 more
- THSD1 (thrombospondin type 1 domain containing 1): Familial cerebral saccular aneurysm (ORPHA:231160, frequent)
- RANBP2 (RAN binding protein 2): Familial acute necrotizing encephalopathy (ORPHA:88619, frequent)
- FGFR1 (fibroblast growth factor receptor 1): Semilobar holoprosencephaly (ORPHA:220386, frequent); Lobar holoprosencephaly (ORPHA:93924, occasional)
- CDON (cell adhesion associated, oncogene regulated): Semilobar holoprosencephaly (ORPHA:220386, frequent); Midline interhemispheric variant of holoprosencephaly (ORPHA:93926, frequent); Lobar holoprosencephaly (ORPHA:93924, occasional); 1 more
- FKRP (fukutin related protein): Congenital muscular dystrophy with cerebellar involvement (ORPHA:370959, frequent)
- SIX3 (SIX homeobox 3): Semilobar holoprosencephaly (ORPHA:220386, frequent); Midline interhemispheric variant of holoprosencephaly (ORPHA:93926, frequent); Lobar holoprosencephaly (ORPHA:93924, occasional); 1 more
- NODAL (nodal growth differentiation factor): Semilobar holoprosencephaly (ORPHA:220386, frequent); Midline interhemispheric variant of holoprosencephaly (ORPHA:93926, frequent); Lobar holoprosencephaly (ORPHA:93924, occasional); 1 more
- GMPPB (GDP-mannose pyrophosphorylase B): Congenital muscular dystrophy with cerebellar involvement (ORPHA:370959, frequent)
- STIL (STIL centriolar assembly protein): Semilobar holoprosencephaly (ORPHA:220386, frequent); Midline interhemispheric variant of holoprosencephaly (ORPHA:93926, frequent); Lobar holoprosencephaly (ORPHA:93924, occasional); 1 more
- SCO2 (synthesis of cytochrome C oxidase 2): cardioencephalomyopathy, fatal infantile, due to cytochrome c oxidase deficiency 1 (OMIM:604377, 1/1)
- CACNA1A (calcium voltage-gated channel subunit alpha1 A): Lennox-Gastaut syndrome (ORPHA:2382, frequent)
- POMGNT1 (protein O-linked mannose N-acetylglucosaminyltransferase 1 (beta 1,2-)): Congenital muscular dystrophy with cerebellar involvement (ORPHA:370959, frequent)
- CHD2 (chromodomain helicase DNA binding protein 2): Lennox-Gastaut syndrome (ORPHA:2382, frequent)
- GAS1 (growth arrest specific 1): Semilobar holoprosencephaly (ORPHA:220386, frequent); Midline interhemispheric variant of holoprosencephaly (ORPHA:93926, frequent); Lobar holoprosencephaly (ORPHA:93924, occasional); 1 more
- DISP1 (dispatched RND transporter family member 1): Semilobar holoprosencephaly (ORPHA:220386, frequent); Midline interhemispheric variant of holoprosencephaly (ORPHA:93926, frequent); Lobar holoprosencephaly (ORPHA:93924, occasional); 1 more
- ENG (endoglin): Familial cerebral saccular aneurysm (ORPHA:231160, frequent)
- POMT1 (protein O-mannosyltransferase 1): Congenital muscular dystrophy with cerebellar involvement (ORPHA:370959, frequent)
- DYRK1A (dual specificity tyrosine phosphorylation regulated kinase 1A): Intellectual disability syndrome due to a DYRK1A point mutation (ORPHA:464311, occasional)
- NAGA (alpha-N-acetylgalactosaminidase): Alpha-N-acetylgalactosaminidase deficiency type 1 (ORPHA:79279, very frequent)
- TGIF1 (TGFB induced factor homeobox 1): Semilobar holoprosencephaly (ORPHA:220386, frequent); Midline interhemispheric variant of holoprosencephaly (ORPHA:93926, frequent); Lobar holoprosencephaly (ORPHA:93924, occasional); 1 more
- DNM1 (dynamin 1): Lennox-Gastaut syndrome (ORPHA:2382, frequent)
- GABRB3 (gamma-aminobutyric acid type A receptor subunit beta3): Lennox-Gastaut syndrome (ORPHA:2382, frequent)
- PDHX (pyruvate dehydrogenase complex component X): Pyruvate dehydrogenase E3-binding protein deficiency (ORPHA:255182, very rare)
- TUBA1A (tubulin alpha 1a): Tubulinopathy-associated dysgyria (ORPHA:467166, very frequent)
- STAG2 (STAG2 cohesin complex component): Semilobar holoprosencephaly (ORPHA:220386, frequent); Alobar holoprosencephaly (ORPHA:93925, frequent)
- SHH (sonic hedgehog signaling molecule): Semilobar holoprosencephaly (ORPHA:220386, frequent); Midline interhemispheric variant of holoprosencephaly (ORPHA:93926, frequent); Lobar holoprosencephaly (ORPHA:93924, occasional); 1 more
- DAG1 (dystroglycan 1): Muscle-eye-brain disease with bilateral multicystic leucodystrophy (ORPHA:370997, frequent)
- ZIC2 (Zic family zinc finger 2): Semilobar holoprosencephaly (ORPHA:220386, frequent); Midline interhemispheric variant of holoprosencephaly (ORPHA:93926, frequent); Lobar holoprosencephaly (ORPHA:93924, occasional); 1 more
- CLP1 (cleavage factor polyribonucleotide kinase subunit 1): Pontocerebellar hypoplasia type 10 (ORPHA:411493, occasional)
- CILK1 (ciliogenesis associated kinase 1): Cranioectodermal dysplasia 6 (OMIM:621337, 1/5)
- ABCB7 (ATP binding cassette subfamily B member 7): X-linked sideroblastic anemia with ataxia (OMIM:301310, 2/2)
- FMR1 (fragile X messenger ribonucleoprotein 1): Fragile X-associated tremor/ataxia syndrome (ORPHA:93256, occasional)
- POMT2 (protein O-mannosyltransferase 2): Congenital muscular dystrophy with cerebellar involvement (ORPHA:370959, frequent)
- POMK (protein O-mannose kinase): Congenital muscular dystrophy with cerebellar involvement (ORPHA:370959, frequent)
- DLL1 (delta like canonical Notch ligand 1): Semilobar holoprosencephaly (ORPHA:220386, frequent); Midline interhemispheric variant of holoprosencephaly (ORPHA:93926, frequent); Lobar holoprosencephaly (ORPHA:93924, occasional); 1 more
- FOXH1 (forkhead box H1): Semilobar holoprosencephaly (ORPHA:220386, frequent); Midline interhemispheric variant of holoprosencephaly (ORPHA:93926, frequent); Lobar holoprosencephaly (ORPHA:93924, occasional); 1 more
- ANGPTL6 (angiopoietin like 6): Familial cerebral saccular aneurysm (ORPHA:231160, frequent)
- MAPK10 (mitogen-activated protein kinase 10): Lennox-Gastaut syndrome (ORPHA:2382, frequent)
- PLCH1 (phospholipase C eta 1): Alobar holoprosencephaly (ORPHA:93925, frequent)

Further genes annotated to more specific terms (245):
ABCD1 ADCY5 ADGRG1 AGTPBP1 AHCY AHDC1 AHI1 AIFM1 AKT1 ALG3 AMPD2 APC2 ARHGEF2 ARL3 ASNS ASXL1 ATP1A3 ATP6V0A1 ATP7B ATXN2 ATXN8 ATXN8OS B3GALNT2 B4GAT1 BAP1
BLTP1 BORCS8 BRF1 CACNA1G CASK CCDC88C CCM2 CDC40 CDK4 CEP290 CEP55 CERS1 CHMP1A CLCN3 CLTC COASY COG5 COG8 CRNKL1 CRPPA CSPP1 CST3 CTNNA2 CYP27A1 DCC
DEGS1 DEPDC5 DKK1 DNAJC19 DNAJC3 DNM1L DNMT1 DOCK7 DPM1 DYNC1H1 DYNC1I2 ECHS1 EIF4A2 EN1 EPG5 ETHE1 EXOC2 EXOC7 EXOSC1 EXOSC3 EXOSC8 EXOSC9 FA2H FARS2 FEM1B
FGFR3 FH FKTN FLI1 FLVCR2 FOXRED1 FTH1 FXN GALC GET4 GFAP GFM2 GNAO1 GPHN GTF3C3 GTPBP3 IARS2 IDH1 INPP4A INPP5E INTS11 ITPR1 KIAA0586 KIFBP KPNA3
KRIT1 LAMA2 LAMB1 LARGE1 LMNB1 MAB21L1 MACF1 MARS2 MAST1 MDH1 MED17 MED23 MFSD2A MINPP1 MT-ND1 MT-ND2 MT-ND3 MTRFR MTRR MYH3 MYMK NDE1 NDUFA1 NDUFA11 NDUFA6
NDUFA9 NDUFAF1 NDUFAF2 NDUFAF3 NDUFAF4 NDUFAF5 NDUFAF8 NDUFB10 NDUFB11 NDUFB3 NDUFB9 NDUFS1 NDUFS2 NDUFS3 NDUFS4 NDUFS6 NDUFS7 NDUFS8 NDUFV1 NDUFV2 NF2 NFIX NPHP1 NSRP1 NUBPL
OPA1 PAFAH1B1 PCLO PDCD10 PDGFB PDHB PI4K2A PI4KA PIEZO2 PIGA PIGS PIK3CA PLK4 PMM2 PMPCB PNKP POGZ POLR1A PPIB PPIL1 PPP1R15B PPP2CA PPP2R1A PRDM13 PRDX3
PTPMT1 PYCR2 RAB11B RAC1 RARS2 RELN RERE RNASEH1 ROBO1 ROBO3 RORA RPGRIP1L RTTN SACS SEPSECS SETD2 SETX SKOR2 SLC19A3 SLC25A46 SLC35A2 SLC5A6 SMARCA2 SMARCB1 SMARCE1
SMO SMPD4 SNAPIN SNX14 SPTAN1 STUB1 SUFU SYNE1 TBC1D23 TBCD TBP TERT TIMMDC1 TMEM126B TMEM216 TMEM237 TMEM67 TMTC3 TMX2 TNFRSF11A TOE1 TRAF7 TRAPPC12 TRAPPC6B TRMT10A
TRRAP TSEN15 TSEN2 TSEN34 TSEN54 TUBA8 TUBB TUBB2A TWNK UBE2A USP9X VLDLR VPS4A VPS51 VRK1 WARS2 WDR73 WNT1 ZIC1 ZNHIT3
